GO term: positive regulation of G2/MI transition of meiotic cell cycle
Species: Xenopus tropicalis
Database: Gene Ontology annotations
Description: Any signaling pathway that activates or increases the activity of a cell cycle cyclin-dependent protein kinase to modulate the switch from G2 phase to MI phase of the meiotic cell cycle.
Identifier: GO:0110032
Parent terms: is a regulation of G2/MI transition of meiotic cell cycle; is a positive regulation of meiotic cell cycle phase transition; is a positive regulation of cell cycle G2/M phase transition
Regulates: positively regulates G2/MI transition of meiotic cell cycle
Aspect: biological process
Evidence codes: IBA biological aspect of ancestor

Genes annotated directly: involved in, IBA (4):
- cdc25a (cell division cycle 25A)
- cdc25b (cell division cycle 25B)
- cdc25c (cell division cycle 25C)
- XB5832479 (provisional ortholog of cell division cycle 25C)
